Organism: Mus musculus
Source: Gene Ontology annotations
Aspect: biological process
Evidence codes: IEA electronic annotation; ISO sequence orthology; ISS sequence or structural similarity

Genes annotated directly (2):
- Slc25a17 (solute carrier family 25 (mitochondrial carrier, peroxisomal membrane protein), member 17): involved in, ISS
- Slc25a42 (solute carrier family 25, member 42): involved in, ISS; IEA; ISO

GO term: AMP transport
The directed movement of AMP, adenosine monophosphate, into, out of or within a cell, or between cells, by means of some agent such as a transporter or pore.
Identifier: GO:0080121
Synonyms: adenosine monophosphate transport
Parent terms: is a purine ribonucleotide transport; is a adenine nucleotide transport
